GO term: microtubule minus-end binding
Species: Dictyostelium discoideum
Database: Gene Ontology annotations
Description: Binding to the minus end of a microtubule.
Identifier: GO:0051011
Parent terms: is a microtubule binding
Aspect: molecular function
Evidence codes: IBA biological aspect of ancestor

Genes annotated directly (2):
- spc98 (spindle pole body component 98): contributes to, IBA
- spc97 (spindle pole body component 97): contributes to, IBA
